# retina morphogenesis in camera-type eye (GO:0060042)

Organism: Homo sapiens
Source: miEAA, GO Annotations indirect mature

microRNAs (95):
hsa-miR-106a-5p, hsa-miR-106b-5p, hsa-miR-1234-3p, hsa-miR-125a-3p, hsa-miR-1277-5p, hsa-miR-130b-3p, hsa-miR-130b-5p, hsa-miR-142-3p, hsa-miR-148b-3p, hsa-miR-150-5p, hsa-miR-17-5p, hsa-miR-181a-5p, hsa-miR-183-3p, hsa-miR-186-3p, hsa-miR-18a-3p, hsa-miR-190a-3p, hsa-miR-1913, hsa-miR-198, hsa-miR-200b-5p, hsa-miR-20a-5p, hsa-miR-20b-5p, hsa-miR-223-5p, hsa-miR-23a-3p, hsa-miR-2681-5p, hsa-miR-297,
hsa-miR-302a-3p, hsa-miR-302b-3p, hsa-miR-302c-3p, hsa-miR-302d-3p, hsa-miR-302e, hsa-miR-3156-5p, hsa-miR-324-3p, hsa-miR-335-5p, hsa-miR-34a-5p, hsa-miR-372-3p, hsa-miR-373-3p, hsa-miR-375-3p, hsa-miR-377-3p, hsa-miR-3924, hsa-miR-3934-5p, hsa-miR-3973, hsa-miR-4252, hsa-miR-4432, hsa-miR-4452, hsa-miR-449b-3p, hsa-miR-4501, hsa-miR-466, hsa-miR-4666a-5p, hsa-miR-4691-3p, hsa-miR-4707-3p,
hsa-miR-4731-5p, hsa-miR-4753-3p, hsa-miR-4787-3p, hsa-miR-4793-3p, hsa-miR-487b-5p, hsa-miR-489-3p, hsa-miR-5011-5p, hsa-miR-508-5p, hsa-miR-5089-5p, hsa-miR-512-3p, hsa-miR-513c-5p, hsa-miR-514b-5p, hsa-miR-5186, hsa-miR-519d-3p, hsa-miR-520a-3p, hsa-miR-520b-3p, hsa-miR-520c-3p, hsa-miR-520d-3p, hsa-miR-520e-3p, hsa-miR-520g-3p, hsa-miR-520h, hsa-miR-526b-3p, hsa-miR-548u, hsa-miR-5589-3p, hsa-miR-5589-5p,
hsa-miR-567, hsa-miR-574-5p, hsa-miR-619-5p, hsa-miR-6506-5p, hsa-miR-6507-3p, hsa-miR-670-5p, hsa-miR-675-3p, hsa-miR-6778-3p, hsa-miR-6817-3p, hsa-miR-6867-5p, hsa-miR-6873-3p, hsa-miR-7107-5p, hsa-miR-7110-3p, hsa-miR-7161-5p, hsa-miR-764, hsa-miR-7703, hsa-miR-8070, hsa-miR-877-5p, hsa-miR-888-5p, hsa-miR-93-5p
